# Necrosis

Organism: Homo sapiens
Source: Harmonizome dataset DisGeNET Gene-Phenotype Associations
Set type: phenotype
Association: gene-phenotype associations curated from genetic association studies
Measurement: genetic association by data aggregation from genome-wide association and other genetic association studies

Genes (59):
AHR, RBP4, CD40LG, BCL2, GAPDH, HMGB1, FABP3, NFE2L2, DPP7, LPL, TNF, CCN2, ATG7, BCR, DMD, IL1B, SOD3, PUF60, SLC31A1, IL1RN, CAT, GSTP1, MTHFR, SOD1, SET,
RDH13, SOD2, LGALS3, MYCN, FAS, ATF4, HAVCR1, ARG2, FGF19, IFNG, AIFM1, IL6, NR1H4, ANGPT2, NOS2, TBXA2R, GATM, CDC42, KRT18, FASLG, PRNP, AGT, POMC, TNNT2, ATG5,
MGMT, CTF1, ABCC8, SPARC, APP, IL17A, CAST, CTSB, CYP2E1

Link: https://www.disgenet.org/browser/0/1/0/C0027540
